Gene list: Insulinoma
Species: Homo sapiens
Database: Enrichr library Rare Diseases GeneRIF ARCHS4 Predictions
Set type: genes associated with a disease
Resource: https://www.ncbi.nlm.nih.gov/gene/about-generif

Genes (200):
ELAPOR1, MGAT4B, MARK2, EPB41L3, LAMP1, CALM3, GDI1, ANKH, PGAP6, MAP3K11, TOM1, ARL8A, MAPKAPK2, ABCD1, ARF3, SGSM2, USF2, MXD4, SIRPA, PLXNB2, BCL2L2, QPCT, CD99L2, PRKACA, CTIF,
ITM2B, INF2, CD81, PPP1R12C, TPRG1L, PTPRN2, ATP6V1B2, RALGDS, C1orf115, CENPB, CBX6, NPTN, SMPD1, MAN1A1, ZSWIM8, TMEM176A, GRINA, SCAF1, ACVR1C, PSAP, NCOR2, GRN, PCSK1, TBC1D9B, PARM1,
CEP170B, ATRN, TOLLIP, SCG5, NUCB1, MADD, ZER1, ABHD12, SLC6A17, NFE2L1, TGOLN2, GPX3, DAGLA, MGAT1, TP53INP2, PCSK2, MTSS2, RAB5C, FAM168A, SOWAHA, OGFR, ZC3H7B, GIT1, MYO9B, CAMTA2,
SPRYD3, ACAP3, TMBIM1, CIC, SCARB2, LRP10, TMEM63B, SCG3, TMEM259, SCGN, MAPK8IP3, ATN1, CLPTM1, CTSA, IQSEC1, ERO1B, AP1B1, TLE5, TMEM176B, ATP6V0A1, CHGB, ARHGEF10L, GNB1, CAPNS1, FCGRT,
MLXIPL, PIP5K1C, CHMP4B, BCL3, TFE3, AGAP3, SBNO2, MAN2B1, PDXK, SCAMP5, FURIN, PNPLA6, VWA5B2, CTSZ, TMEM127, ARHGEF11, PFKFB3, GNS, PTPRN, DEPP1, TOM1L2, SBF1, RAB5B, ELL2, ATP6AP1,
MGRN1, CPE, SDF4, RAB35, DNAJB2, SYT7, CLIP2, PLD3, RASGRF1, PTPN23, CLCN7, WBP2, SLC30A8, TMEM37, RXRA, TMEM184B, MAPK13, CLSTN3, TPCN1, MAFB, RAP1GAP, GNB2, IDS, SLC38A10, TESK1,
MINK1, ARFGEF3, NUMA1, PPP6R2, THRA, ATP6V0C, AGPAT3, ATP9A, TNS3, NACC2, GNAS, ANXA11, ABR, NAGLU, DYNLL2, ZBTB4, TAOK2, SURF4, PPP1R9B, NAPA, ITPK1, ATXN7L3, SLC7A2, GAS7, CDC42BPB,
ABCC8, RETREG2, RUSF1, GNA11, USH1C, DLG4, PPP3R1, GAK, KCNMA1, SUSD6, STX1A, GAA, RAPGEF1, DNAJC5, RAP1GAP2, PLEKHM2, GCH1, UPF1, TEF, ANAPC2, PI4KA, ZMIZ2, PAPSS2, SRC, WFS1
